Disease: neurodevelopmental disorder with behavioral abnormalities and childhood-onset spastic paraplegia
Species: Homo sapiens
Database: Alliance of Genome Resources disease annotations
Description: A hereditary spastic paraplegia characterized by mild global developmental delay apparent from infancy, with mildly delayed walking and speech acquisition, mildly impaired intellectual development, behavioral abnormalities, and age-dependent, slowly progressive spastic paraplegia late in the first decade, resulting in gait abnormalities but not loss of ambulation, that has material basis in homozygous mutation in the TBCB gene on chromosome 19q13.
Identifier: DOID:0070718
Synonyms: NEDBSPG
Parent terms: is a autosomal recessive disease; is a hereditary spastic paraplegia
Evidence codes: IAGP association of genotype and phenotype

Associated genes (1):
- TBCB (tubulin folding cofactor B): implicated, IAGP
